# Kinome_895

Organism: Homo sapiens
Source: DSigDB
Evidence: kinase inhibitor profiling, Roche panel

Targets (1):
- GSK3B (glycogen synthase kinase 3 beta): Ki 7.94328 nM
